Disease: autosomal dominant Wolfram syndrome
Species: Danio rerio
Database: Alliance of Genome Resources disease annotations
Description: A Wolfram syndrome that is characterized by congenital progressive hearing impairment, diabetes mellitus, and optic atrophy and that has material basis in autosomal dominant inheritance of a heterozygous mutation in the WFS1 gene on chromosome 4p16.
Identifier: DOID:0080584
Synonyms: progressive hearing loss with optic atrophy and/or impaired glucose regulation; WFSL; Wolfram-like disorder; WOLFRAM-LIKE SYNDROME; Wolfram-like syndrome, autosomal dominant
Parent terms: is a autosomal dominant disease; is a Wolfram syndrome
Evidence codes: IEA electronic annotation

Associated genes (2):
- wfs1a (Wolfram syndrome 1a (wolframin)): implicated via orthology, IEA based on WFS1 (Hsa)
- wfs1b (Wolfram syndrome 1b (wolframin)): implicated via orthology, IEA based on WFS1 (Hsa)
